Organism: Rattus norvegicus
Source: miEAA, GO Annotations indirect mature

microRNAs (5):
- rno-miR-17-5p
- rno-miR-208b-3p
- rno-miR-30e-5p
- rno-miR-320-3p
- rno-miR-378a-3p

microRNA set: estrous cycle (GO:0044849)
